Transcription factor: ZNF354C (zinc finger protein 354C)
Species: Homo sapiens
Database: ChEA3 tissue library, colon
Content: genes co-expressed with the factor in samples of this tissue

Co-expressed genes (300):
NCAM2 CACNA2D1 AKT3 PLCL1 MICU3 MPDZ TSPYL5 RNF180 ZEB1 MDFIC PEG3 SPART RUNX1T1 SAMD4A COL21A1 NLGN1 ZNF569 TRPC1 DDR2 ANK2 ATP2B4 FILIP1 JCAD FAT4 TMOD2
RASSF8 PCDHGB3 WWTR1 PREX2 BNC2 TBC1D1 ZHX3 ITPR1 SLC8A1 CLIP4 DMD RP11-1217F2.1 MSRB3 PCDHGA7 DZIP1 SLIT2 ZNF300P1 CFL2 DNAAF9 FERMT2 NRXN3 RP11-686D22.7 PKD2 BCAT1 ZDBF2
PBX3 BNIP3P30 RNF150 CLIP1 FAM13B CCBE1 STON1 ABCA6 RP11-382A20.3 ZNF532 NHSL2 DIXDC1 MID2 SVIL KCTD8 LRCH2 SRGAP2C MYOCD DCHS2 SMAD9 ZNF529 ITGA1 LIFR PBX1 RBMS1
RIMKLB PRKG1 NIBAN1 SETBP1 TGFBR3 ASB5 RP11-114M1.3 POPDC1 DYNC2H1 TLN1 GNB4 PDZRN4 MEIS1 ATP8B2 PRKD1 KCNMA1 HIPK3 TTBK2 ANTXR2 HMCN1 PCDHGA11 ATP10D MTURN EPHB1 TTC28
AC013461.1 KIAA0408 CCDC50 LPP PGM5 SEMA3A KLF7 SASH1 MEIS2 PIK3CA EPHA6 PRUNE2 PTGER3 QKI FZD4 PPP1R12A MYEF2 RHAG PIK3R1 LIPI LMO3 DCHS1 WWC3 FNBP1 PARVA
LAMC1 FBXO32 CLMP NEXN DLC1 RNF217 PALLD LAMA4 PCDHGA9 JAZF1 RP13-52K8.1 CPED1 ZNF781 SHE MITF GUCY1B1 ANGPTL1 AMOTL1 BMPR2 TWIST2 GUCY1A1 RAB9B SYNM PYGO1 IL6ST
TCF4 SECISBP2L MYLK DOCK11 ZNF134 NOVA1 CHIC1 HCFC2 KB-67B5.12 FBXO30 CCSER2 PARD3B PTGIS MYOM1 CDK17 EVC2 LSAMP IRAG1 TMOD1 CCDC149 KANK1 KANK2 SORBS1 SYNPO2 TPM1
SORBS2 LAYN FOXP2 MN1 PRICKLE2 IGF1R MXRA7 ACSS3 SCN7A PTCHD1 MCHR1 MACF1 ITPKB NAV2 NR3C1 MAB21L2 SLMAP RORA TNS1 MAMDC2 KATNAL1 RP11-358D17.1 BNIP2 AC073109.2 PRDM2
ARHGAP6 ZNF737 DGKI ZBTB4 RAB23 PLEKHO1 OGFRL1 SEMA3E GPRASP1 AKR1B10P2 FYCO1 MBNL1 AFF3 NEGR1 KRABD3 SVEP1 C22orf23 TACC1 BTC ZNF559 VGLL3 ABCA1 SHISAL1 NRP2 ME2P1
FHIP2A ZDHHC17 CACNA1C NT5DC3 RBPMS WDFY3 PPP1R12B ADARB1 ZNF208 HYDIN2 OMD KCNN3 KLHL5 MAST4 FGF2 PCMTD1 POLK ARNT STX2 ECM2 SNRK AFAP1 DPYD FBXL7 MGP
LONRF2 DDX10P1 GLYATL1B KRT25 CHL1 ARHGAP10 NANOGP8 MRE11P1 PCDHGB5 RP11-204M4.1 RBMS3 DGKB ZCCHC24 GAPDHP57 RP11-16P20.2 ZNF25 KRT223P FRY ZNF350 CNTLN CBLB ZFP28 HHIPL1 MTND6P13 PDE5A
ANGPTL7 ABCA9 ETF1P3 GABRR2 UBE4B SORCS1 SH3BGRL SCHIP1 AC011242.5 BMPR1A AGTR1 PABPC4L LRIG1 RP11-179G8.1 RPSAP23 HYCC1 CAVIN2 TRAM1L1 SESTD1 KIAA1755 OR5F1 OR2U1P TMTC1 OR4D6 GAB1
